# TG(15:0/20:4(8Z,11Z,14Z,17Z)/20:4(8Z,11Z,14Z,17Z))

Organism: Homo sapiens
Source: Harmonizome dataset HMDB Metabolites of Enzymes
Set type: metabolite
Association: protein-metabolite associations by manual literature curation
Measurement: association by literature curation

Genes (34):
- MOGAT1 (monoacylglycerol O-acyltransferase 1)
- LIPA (lipase A, lysosomal acid type)
- PNLIPRP1 (pancreatic lipase related protein 1)
- CEL (carboxyl ester lipase)
- PNLIP (pancreatic lipase)
- CES1 (carboxylesterase 1)
- LIPG (lipase G, endothelial type)
- PNLIPRP2 (pancreatic lipase related protein 2 (gene/pseudogene))
- DGAT2 (diacylglycerol O-acyltransferase 2)
- DGAT1 (diacylglycerol O-acyltransferase 1)
- APOA4 (apolipoprotein A4)
- CPT1B (carnitine palmitoyltransferase 1B)
- PNPLA3 (patatin like domain 3, 1-acylglycerol-3-phosphate O-acyltransferase)
- MOGAT2 (monoacylglycerol O-acyltransferase 2)
- MTTP (microsomal triglyceride transfer protein)
- CPT1A (carnitine palmitoyltransferase 1A)
- LIPF (lipase F, gastric type)
- CD36 (CD36 molecule (CD36 blood group))
- SLC27A1 (solute carrier family 27 member 1)
- PNPLA4 (patatin like domain 4, phospholipase and triacylglycerol lipase)
- LIPC (lipase C, hepatic type)
- APOB (apolipoprotein B)
- APOA5 (apolipoprotein A5)
- CETP (cholesteryl ester transfer protein)
- P4HB (prolyl 4-hydroxylase subunit beta)
- LIPE (lipase E, hormone sensitive type)
- LPL (lipoprotein lipase)
- MOGAT3 (monoacylglycerol O-acyltransferase 3)
- APOE (apolipoprotein E)
- MGLL (monoglyceride lipase)
- APOC3 (apolipoprotein C3)
- APOA1 (apolipoprotein A1)
- CPT2 (carnitine palmitoyltransferase 2)
- PLB1 (phospholipase B1)

Link: http://www.hmdb.ca/metabolites/HMDB43709
